Organism: Mus musculus
Source: miEAA, GO Annotations indirect mature

microRNAs (8):
mmu-miR-3473d mmu-miR-717 mmu-miR-343 mmu-miR-3097-3p mmu-miR-211-5p mmu-miR-674-5p mmu-miR-204-5p mmu-miR-509-5p

microRNA set: CUT catabolic process (GO:0071034)
